Gene list: Uterine_cervix (part 1 of 4)
Species: Homo sapiens
Database: Enrichr library Jensen TISSUES
Set type: genes or proteins expressed in a tissue or cell type
Resource: http://tissues.jensenlab.org/

Genes (11801):
61E3 A-575C2 A2A3Q1 A2BGT6 A2M A2ML1 A4D104 A4D1Z2 A4D251 A4GALT A8MUH5 A8MZ04 AACS AADACL4 AADAT AAGAB AAK1 AAMDC AAMP AARD AARS1 AARS2 AASDH AASS AATF
ABCA1 ABCA10 ABCA12 ABCA2 ABCA3 ABCA5 ABCA7 ABCA9 ABCB10 ABCB4 ABCB5 ABCB7 ABCB8 ABCB9 ABCC10 ABCC11 ABCC12 ABCC2 ABCC3 ABCC8 ABCD1 ABCD2 ABCD3 ABCE1 ABCF2
ABCF3 ABCG1 ABCG2 ABCG4 ABCG5 ABCG8 ABHD1 ABHD10 ABHD11 ABHD12B ABHD13 ABHD14B ABHD18 ABHD2 ABHD3 ABHD5 ABHD6 ABI1 ABI3BP ABITRAM ABL1 ABL2 ABLIM1 ABLIM2 ABLIM3
ABR ABRA ABRACL ABRAXAS2 ABTB1 ABTB2 AC002321 AC092811 AC145205 ACAA1 ACACA ACACB ACAD8 ACAD9 ACADM ACADS ACADVL ACAP1 ACAP2 ACAP3 ACAT1 ACAT2 ACBD3 ACBD5 ACBD7
ACCS ACD ACE ACER1 ACER2 ACHE ACIN1 ACLY ACO1 ACO2 ACOD1 ACOT1 ACOT11 ACOT12 ACOT13 ACOT2 ACOT6 ACOT7 ACOT8 ACOT9 ACOX1 ACOX2 ACOX3 ACOXL ACP7
ACSBG1 ACSBG2 ACSF2 ACSF3 ACSL1 ACSL3 ACSL5 ACSL6 ACSM4 ACSS1 ACSS2 ACSS3 ACTA1 ACTA2 ACTB ACTBL2 ACTC1 ACTG1 ACTG2 ACTL6A ACTL6B ACTL7A ACTL7B ACTL8 ACTL9
ACTN1 ACTN2 ACTN4 ACTR1A ACTR1B ACTR2 ACTR3 ACTR3B ACTR3C ACTR5 ACTR6 ACTRT2 ACVR1 ACVR1C ACVR2A ACVR2B ACY1 ACYP1 ACYP2 ADA ADAD1 ADAD2 ADAM10 ADAM15 ADAM17
ADAM22 ADAM23 ADAM29 ADAM32 ADAM7 ADAM8 ADAM9 ADAMDEC1 ADAMTS10 ADAMTS13 ADAMTS14 ADAMTS18 ADAMTS2 ADAMTS20 ADAMTS3 ADAMTS5 ADAMTS6 ADAMTS7 ADAMTS9 ADAMTSL1 ADAMTSL2 ADAMTSL3 ADAMTSL4-AS1 ADAMTSL5 ADAR
ADARB1 ADARB2 ADAT1 ADAT2 ADCK1 ADCK5 ADCY1 ADCY10 ADCY2 ADCY3 ADCY4 ADCY6 ADCY7 ADCY8 ADCY9 ADD2 ADD3 ADGB ADGRA3 ADGRB3 ADGRD1 ADGRE5 ADGRF1 ADGRF3 ADGRF4
ADGRG1 ADGRG3 ADGRG4 ADGRG5 ADGRG7 ADGRL1 ADGRL3 ADH5 ADHFE1 ADI1 ADIG ADIPOQ ADIPOR1 ADIPOR2 ADK ADM2 ADNP ADORA3 ADPGK ADPRM ADPRS ADRA2C ADRB2 ADRM1 ADSL
ADSS2 AEBP2 AEN AFAP1 AFAP1L1 AFDN AFF2 AFF3 AFF4 AFG1L AFG2A AFG2B AFG3L2 AFM AFP AFTPH AGA AGAP1 AGAP2 AGBL2 AGBL3 AGBL4 AGBL5 AGFG1 AGFG2
AGGF1 AGK AGL AGMO AGO2 AGO4 AGPAT2 AGPAT4 AGPAT5 AGPS AGR2 AGR3 AGRP AGT AGTPBP1 AGXT AHCTF1 AHCY AHCYL1 AHDC1 AHI1 AHNAK AHNAK2 AHR AHSA1
AHSA2P AIDA AIFM1 AIFM3 AIM2 AIMP1 AIMP2 AIP AIRE AIRIM AJAP1 AJM1 AJUBA AK096379 AK1 AK2 AK4 AK5 AK7 AK8 AK9 AKAP1 AKAP11 AKAP13 AKAP17A
AKAP19 AKAP7 AKAP8 AKAP8L AKAP9 AKIRIN1 AKNAD1 AKR1A1 AKR1B1 AKR1B10 AKR1B15 AKR1C1 AKR1C3 AKR1D1 AKR7A2 AKT1 AKT1S1 AKT2 AKT3 AKTIP AL137798 AL354898 AL583828 AL592170 AL603926
ALAS1 ALAS2 ALB ALCAM ALDH16A1 ALDH18A1 ALDH1A2 ALDH1A3 ALDH1B1 ALDH1L1 ALDH1L2 ALDH3A1 ALDH3A2 ALDH4A1 ALDH5A1 ALDH6A1 ALDH7A1 ALDH9A1 ALDOA ALDOC ALG1 ALG10 ALG10B ALG13 ALG3
ALG5 ALG8 ALG9 ALK ALKAL1 ALKBH1 ALKBH2 ALKBH3 ALKBH4 ALKBH5 ALKBH7 ALKBH8 ALLC ALMS1 ALOX12 ALOX15 ALOX5 ALOXE3 ALPG ALPI ALPK1 ALPK2 ALPK3 ALPL ALPP
ALS2CL ALX1 ALYREF AMACR AMBP AMBRA1 AMD1 AMDHD1 AMER3 AMFR AMIGO1 AMN AMPD2 AMPD3 AMPH AMT AMTN AMY1A AMZ1 AMZ2 ANAPC10 ANAPC11 ANAPC13 ANAPC15 ANAPC16
ANAPC2 ANAPC4 ANAPC5 ANAPC7 ANGPT1 ANGPT4 ANGPTL1 ANGPTL2 ANGPTL4 ANGPTL5 ANGPTL6 ANK1 ANK3 ANKAR ANKEF1 ANKFY1 ANKIB1 ANKMY2 ANKRD10 ANKRD11 ANKRD12 ANKRD13A ANKRD13B ANKRD13C-DT ANKRD13D
ANKRD16 ANKRD17 ANKRD18A ANKRD18B ANKRD20A2P ANKRD20A4P ANKRD22 ANKRD23 ANKRD24 ANKRD26 ANKRD27 ANKRD29 ANKRD30A ANKRD30B ANKRD31 ANKRD33 ANKRD33B ANKRD34A ANKRD34B ANKRD34C ANKRD35 ANKRD37 ANKRD39 ANKRD40 ANKRD42
ANKRD45 ANKRD46 ANKRD49 ANKRD50 ANKRD52 ANKRD55 ANKRD6 ANKRD61 ANKRD7 ANKS1A ANKS1B ANKS3 ANKS4B ANKS6 ANKUB1 ANKZF1 ANLN ANO1 ANO10 ANO2 ANO3 ANO5 ANO6 ANO9 ANP32A
ANP32E ANPEP ANTKMT ANXA1 ANXA10 ANXA11 ANXA13 ANXA2 ANXA2R ANXA3 ANXA4 ANXA5 ANXA6 ANXA7 ANXA9 AOAH AOC1 AOC2 AOPEP AOX1 AP1AR AP1G1 AP1G2 AP1M1 AP1S1
AP1S2 AP2A1 AP2A2 AP2M1 AP3B1 AP3M2 AP3S1 AP4B1 AP4E1 AP4S1 AP5M1 AP5S1 AP5Z1 APAF1 APBA1 APBA2 APBA3 APBB1 APBB2 APC APCDD1 APCS APEH APEX1 APH1A
API5 APIP APLF APLNR APLP2 APMAP APOA1 APOA2 APOA4 APOB APOBEC3A APOBEC3C APOBEC3D APOBEC4 APOBR APOC1 APOC2 APOE APOL1 APOL2 APOL5 APOL6 APOLD1 APOO APOOL
APP APPL1 APPL2 APRT APTX AQP1 AQP11 AQP3 AQP4 AQP7 AR ARAF ARAP1 ARAP3 ARB2A ARC ARCN1 AREG ARF1 ARF3 ARF4 ARF6 ARFGAP1 ARFGAP2 ARFGEF1
ARFGEF2 ARFGEF3 ARFIP1 ARFIP2 ARFRP1 ARG2 ARGLU1 ARHGAP1 ARHGAP10 ARHGAP11A ARHGAP12 ARHGAP15 ARHGAP17 ARHGAP18 ARHGAP19 ARHGAP20 ARHGAP21 ARHGAP22 ARHGAP23 ARHGAP24 ARHGAP26 ARHGAP30 ARHGAP31 ARHGAP32 ARHGAP33
ARHGAP35 ARHGAP36 ARHGAP39 ARHGAP40 ARHGAP42 ARHGAP5 ARHGAP6 ARHGAP9 ARHGDIA ARHGDIG ARHGEF1 ARHGEF10 ARHGEF10L ARHGEF11 ARHGEF12 ARHGEF15 ARHGEF16 ARHGEF2 ARHGEF25 ARHGEF26 ARHGEF28 ARHGEF3 ARHGEF35 ARHGEF37 ARHGEF38
ARHGEF39 ARHGEF5 ARHGEF7 ARHGEF9 ARID1A ARID1B ARID3A ARID3B ARID5A ARID5B ARIH1 ARK2C ARK2N ARL10 ARL11 ARL13A ARL13B ARL14 ARL14EP ARL15 ARL16 ARL2 ARL2BP ARL3 ARL4D
ARL5A ARL5B ARL6IP1 ARL6IP4 ARL6IP5 ARL6IP6 ARL8A ARL8B ARLN ARMC1 ARMC10 ARMC3 ARMC5 ARMC6 ARMC7 ARMC8 ARMC9 ARMCX1 ARMCX3 ARMCX4 ARMCX5 ARMCX6 ARMH1 ARMH3 ARMH4
ARNT ARNT2 ARPC1A ARPC2 ARPC4 ARPC5 ARPIN ARRB1 ARRDC1 ARRDC1-AS1 ARRDC2 ARRDC4 ARRDC5 ARSA ARSB ARSD ARSF ARSH ARSJ ARSK ART1 ART4 ART5 ARVCF AS3MT
ASAH1 ASAP1 ASAP2 ASB12 ASB13 ASB15 ASB2 ASB3 ASB4 ASB5 ASB6 ASB7 ASB8 ASCC1 ASCC2 ASCC3 ASCL3 ASCL4 ASF1B ASH1L ASH2L ASIC2 ASIC4 ASMTL ASNS
ASNSD1 ASPA ASPDH ASPH ASPHD1 ASPM ASPN ASPRV1 ASPSCR1 ASRGL1 ASS1 ASTE1 ASTL ASTN2 ASXL3 ATAD1 ATAD2 ATAD2B ATAD3A ATAD3B ATE1 ATF1 ATF2 ATF3 ATF4
ATF5 ATF6 ATF7 ATF7IP ATF7IP2 ATG10 ATG101 ATG12 ATG13 ATG14 ATG16L2 ATG2B ATG3 ATG4A ATG4B ATG4C ATG5 ATG7 ATG9A ATIC ATL1 ATM ATMIN ATN1 ATOSA
ATP10A ATP10D ATP11A ATP11B ATP13A1 ATP13A2 ATP13A5 ATP1A1 ATP1A4 ATP1B1 ATP1B3 ATP1B4 ATP23 ATP2A2 ATP2A3 ATP2B1 ATP2B2 ATP2B4 ATP2C1 ATP2C2 ATP5F1A ATP5F1B ATP5F1D ATP5IF1 ATP5MC2
ATP5ME ATP5MG ATP5MJ ATP5PB ATP5PD ATP5PF ATP5PO ATP6AP1 ATP6AP1L ATP6AP2 ATP6V0A2 ATP6V0B ATP6V1B1 ATP6V1C2 ATP6V1E1 ATP6V1F ATP6V1G1 ATP6V1H ATP7A ATP7B ATP8A1 ATP8B1 ATP8B2 ATP8B3 ATP8B4
ATP9A ATP9B ATPAF1 ATPAF2 ATRIP ATRN ATRX ATXN1 ATXN10 ATXN2 ATXN2L ATXN3 ATXN3L ATXN7 ATXN7L1 ATXN7L2 AUH AUP1 AURKA AURKAIP1 AVEN AVL9 AVPI1 AVPR1B AXDND1
AXIN1 AXIN2 AXL AZGP1 AZI2 AZIN1 AZIN2 B1AKH7 B2M B3GALNT1 B3GALNT2 B3GALT2 B3GALT5 B3GAT1 B3GAT2 B3GLCT B3GNT1 B3GNT4 B3GNT5 B3GNT7 B3GNT9 B4DH84 B4DUG6 B4GALNT3 B4GALNT4
B4GALT1 B4GALT2 B4GALT3 B4GALT6 B4GALT7 B5MC12 B8ZZR3 B8ZZS3 B8ZZY5 B9A019 B9D1 B9D2 BAALC BACE2 BACH1 BACH2 BAD BAG1 BAG2 BAG3 BAG4 BAG5 BAG6 BAHCC1 BAHD1
BAIAP2 BAIAP2L1 BAIAP2L2 BAIAP3 BAK1 BANF1 BANF2 BANK1 BAP1 BARD1 BARHL1 BARHL2 BASP1 BATF2 BAX BAZ1A BAZ1B BAZ2B BBC3 BBLN BBOF1 BBS1 BBS12 BBS4 BBS5
BBS9 BBX BCAM BCAP29 BCAP31 BCAR1 BCAR3 BCAS1 BCAS3 BCAS4 BCAT1 BCAT2 BCDIN3D BCHE BCKDHA BCKDHB BCKDK BCL10 BCL11A BCL11B BCL2L11 BCL2L12 BCL2L13 BCL2L14 BCL2L15
BCL2L2 BCL6B BCL7A BCL7B BCL7C BCL9 BCL9L BCLAF1 BCLAF3 BCO2 BCORL1 BCR BCS1L BDH1 BDH2 BDKRB1 BDKRB2 BDNF BECN1 BEGAIN BEND3 BEND4 BEND5 BEND6 BEST3
BET1L BEX1 BEX2 BEX3 BFSP1 BGN BHLHA15 BHLHA9 BHLHE23 BICC1 BICD1 BICD2 BICDL1 BICDL2 BICRA BICRAL BID BIN1 BIRC2 BIRC3 BIRC5 BIRC7 BIRC8 BIVM BKGD
BLACE BLK BLM BLNK BLOC1S1 BLOC1S4 BLOC1S6 BLTP1 BLTP2 BLTP3A BLTP3B BLVRA BLVRB BLZF1 BMAL1 BMAL2 BMERB1 BMF BMI1 BMP2 BMP2K BMP3 BMP6 BMPER BMPR1A
BMPR1B BMS1 BMX BNIP1 BNIP2 BNIP3 BNIP3L BNIP5 BNIPL BOC BOD1 BOD1L1 BOLA1 BOLA2 BOLA3 BORA BORCS5 BORCS6 BORCS7 BPHL BPIFB3 BPIFB6 BPIFC BPNT1 BPNT2
BRAF BRAP BRAT1 BRCA1 BRCA2 BRD10 BRD2 BRD3 BRD4 BRD7 BRD8 BRD9 BRDT BRF2 BRICD5 BRIP1 BRIX1 BRME1 BRMS1 BRMS1L BRPF1 BRPF3 BRS3 BRSK1 BRWD1
BSCL2 BSDC1 BSG BSN BSPH1 BSX BTAF1 BTBD1 BTBD10 BTBD18 BTBD3 BTBD7 BTBD8 BTBD9 BTF3 BTF3L4 BTG1 BTG2 BTK BTN1A1 BTN2A1 BTN3A2 BTN3A3 BTNL9 BTRC
BUB1 BUB1B BUB3 BUD13 BUD23 BUD31 BYSL BZW1 BZW2 C10orf126 C10orf55 C10orf62 C10orf71 C10orf88 C10orf90 C10orf95 C11orf24 C11ORF48 C11orf52 C11orf65 C11orf68 C11orf87 C11orf96 C12orf42 C12orf43
C12orf57 C12orf60 C12orf76 C14orf119 C14orf39 C14orf93 C15orf32 C15orf40 C15orf62 C16orf46 C16orf54 C16orf78 C16orf86 C16orf89 C16orf96 C17orf100 C17orf58 C17orf75 C17orf78 C18orf32 C18orf54 C18orf63 C19orf12 C19orf18 C19orf25
C19orf33 C19orf38 C19orf44 C19orf47 C19orf48P C19orf53 C1D C1GALT1 C1GALT1C1 C1orf116 C1orf159 C1orf162 C1orf174 C1orf185 C1orf198 C1orf21 C1orf216 C1orf220 C1orf226 C1orf35 C1orf50 C1orf52 C1orf54 C1orf56 C1orf87
C1QA C1QBP C1QL2 C1QL3 C1QTNF1 C1QTNF12 C1QTNF2 C1QTNF7 C1RL C20orf144 C20orf202 C21orf140 C21orf58 C21orf91 C22orf15 C22orf23 C22orf46P C2CD2 C2CD2L C2CD3 C2CD4B C2CD5 C2orf66 C2orf69 C2orf80
C3 C3orf38 C3orf52 C3orf62 C3orf70 C4BPA C4BPB C4orf36 C5orf15 C5orf22 C5orf24 C5orf34 C5orf47 C5orf52 C5orf58 C5orf63 C6 C6orf118 C6orf132 C6orf136 C6orf163 C6orf52 C6orf58 C6orf62 C7
C7orf25 C7orf57 C8orf33 C8orf34 C8orf44 C8orf48 C8orf58 C8orf76 C8orf82 C9 C9J9V8 C9JKK2 C9JYP6 C9orf152 C9orf163 C9orf40 C9orf43 C9orf72 C9orf78 CA11 CA12 CA13 CA14 CA5B CA7
CA8 CAAP1 CAB39 CAB39L CABCOCO1 CABIN1 CABP1 CABP5 CACFD1 CACHD1 CACNA1C CACNA1E CACNA1G CACNA1H CACNB1 CACNB4 CACNG1 CACNG5 CACTIN CACYBP CAD CADM1 CADM4 CAGE1 CALB2
CALCOCO1 CALCOCO2 CALCRL CALD1 CALHM1 CALHM2 CALHM3 CALHM4 CALHM5 CALHM6 CALM1 CALM2 CALML3 CALML5 CALML6 CALN1 CALR CALU CALY CAMK1 CAMK1D CAMK1G CAMK2A CAMK2D CAMK2G
CAMK4 CAMKK1 CAMKK2 CAMLG CAMSAP1 CAMSAP2 CAMSAP3 CAMTA1 CAND2 CANT1 CANX CAP1 CAPG CAPN1 CAPN10 CAPN12 CAPN13 CAPN14 CAPN2 CAPN3 CAPN5 CAPN6 CAPN8 CAPN9 CAPNS1
CAPRIN1 CAPRIN2 CAPS CAPS2 CAPSL CAPZA1 CAPZA2 CAPZB CARD10 CARD11 CARD14 CARD19 CARD6 CARD8 CARF CARHSP1 CARINH CARM1 CARMIL1 CARMIL2 CARMIL3 CARNMT1 CARS2 CARTPT CASC3
CASK CASP1 CASP10 CASP14 CASP2 CASP3 CASP4 CASP5 CASP6 CASP7 CASP8 CASP9 CASQ2 CASR CASS4 CAST CASTOR2 CATSPER2 CATSPERB CATSPERG CATSPERQ CATSPERT CATSPERZ CAV1 CAV2
CAV3 CAVIN1 CBFA2T2 CBFB CBLB CBLC CBLIF CBLL1 CBR1 CBR3 CBR4 CBS CBX1 CBX2 CBX3 CBX4 CBX5 CBX6 CBX7 CBX8 CC2D1A CCAR1 CCAR2 CCBE1 CCDC102A
CCDC102B CCDC106 CCDC110 CCDC112 CCDC116 CCDC117 CCDC12 CCDC120 CCDC121 CCDC122 CCDC124 CCDC125 CCDC127 CCDC134 CCDC136 CCDC137 CCDC14 CCDC140 CCDC141 CCDC144A CCDC146 CCDC148 CCDC149 CCDC15 CCDC150
CCDC152 CCDC154 CCDC157 CCDC158 CCDC159 CCDC160 CCDC167 CCDC170 CCDC172 CCDC174 CCDC175 CCDC178 CCDC18 CCDC181 CCDC182 CCDC184 CCDC185 CCDC186 CCDC190 CCDC191 CCDC198 CCDC24 CCDC25 CCDC27 CCDC28A
CCDC28B CCDC30 CCDC34 CCDC38 CCDC40 CCDC42 CCDC43 CCDC47 CCDC50 CCDC51 CCDC57 CCDC59 CCDC6 CCDC61 CCDC63 CCDC66 CCDC68 CCDC69 CCDC7 CCDC71 CCDC73 CCDC77 CCDC78 CCDC8 CCDC81
CCDC83 CCDC85A CCDC85B CCDC85C CCDC86 CCDC88A CCDC88B CCDC88C CCDC89 CCDC9 CCDC90B CCDC91 CCDC93 CCDC97 CCDC9B CCIN CCK CCKAR CCKBR CCL14 CCL17 CCL2 CCL23 CCL4 CCM2
CCN1 CCN2 CCN4 CCNB1 CCNB2 CCNC CCND1 CCND2 CCNDBP1 CCNE1 CCNG1 CCNG2 CCNI CCNI2 CCNJL CCNL2 CCNP CCNT1 CCNT2 CCNY CCNYL1 CCP110 CCR10 CCR2 CCR6
CCR7 CCRL2 CCS CCSER1 CCSER2 CCT2 CCT3 CCT4 CCT5 CCT6A CCT6B CCT7 CCT8 CCT8L2 CCZ1B CD101 CD109 CD151 CD164 CD1A CD1B CD200 CD209 CD244 CD274
CD276 CD2AP CD2BP2 CD300A CD300C CD300E CD300LD CD300LD-AS1 CD300LF CD300LG CD33 CD34 CD36 CD3D CD4 CD40 CD44 CD46 CD47 CD53 CD55 CD59 CD63 CD68 CD74
CD79A CD79B CD81 CD82 CD83 CD86 CD8B CD9 CD99 CD99L2 CDAN1 CDC123 CDC14A CDC14B CDC16 CDC20 CDC20B CDC23 CDC25A CDC25B CDC25C CDC26 CDC27 CDC34 CDC37
CDC37L1 CDC42 CDC42BPG CDC42EP2 CDC42EP3 CDC42EP4 CDC42SE1 CDC42SE2 CDC45 CDC5L CDC6 CDC7 CDC73 CDCA2 CDCA5 CDCA7 CDCA7L CDCA8 CDCP1 CDH1 CDH11 CDH12 CDH13 CDH17 CDH2
CDH20 CDH22 CDH23 CDH26 CDH3 CDH4 CDH5 CDH6 CDH7 CDH9 CDHR1 CDHR4 CDIN1 CDIP1 CDK1 CDK11A CDK12 CDK14 CDK15 CDK16 CDK17 CDK18 CDK19 CDK2 CDK20
CDK2AP1 CDK4 CDK5 CDK5RAP2 CDK5RAP3 CDK6 CDK7 CDK9 CDKAL1 CDKL2 CDKL3 CDKL4 CDKL5 CDKN1A CDKN1B CDKN1C CDKN2A CDKN2AIP CDKN2B CDKN2C CDKN2D CDKN3 CDNF CDON CDPF1
CDR2 CDR2L CDS1 CDSN CDT1 CDV3 CDYL CDYL2 CEACAM16 CEACAM19 CEACAM21 CEACAM4 CEACAM5 CEBPB CEBPG CEBPZ CEBPZOS CECR2 CELF1 CELSR2 CELSR3 CEMIP2 CEMP1 CEND1 CENPA
CENPB CENPBD1P CENPE CENPF CENPI CENPL CENPM CENPP CENPU CENPV CEP104 CEP112 CEP126 CEP128 CEP15 CEP162 CEP164 CEP170 CEP170B CEP192 CEP20 CEP290 CEP295 CEP350 CEP44
CEP57 CEP57L1 CEP68 CEP70 CEP72 CEP76 CEP78 CEP83 CEP85L CEP89 CEP97 CERKL CERS2 CERS3 CERS4 CERS5 CERS6 CERT1 CES1 CES2 CES3 CES4A CES5A CETN1 CETN2
CETN3 CFAP107 CFAP119 CFAP126 CFAP141 CFAP157 CFAP161 CFAP20 CFAP210 CFAP221 CFAP251 CFAP263 CFAP276 CFAP299 CFAP300 CFAP36 CFAP410 CFAP418 CFAP52 CFAP53 CFAP54 CFAP57 CFAP61 CFAP70 CFAP77
CFAP90 CFAP92 CFAP96 CFAP97 CFAP97D1 CFB CFDP1 CFH CFI CFL1 CFLAR CFTR CGAS CGGBP1 CGN CGREF1 CGRRF1 CHAC1 CHAC2 CHAD CHADL CHAF1B CHAMP1 CHCHD1 CHCHD2
CHCHD3 CHCHD5 CHCHD6 CHCT1 CHD1 CHD1L CHD2 CHD3 CHD4 CHD5 CHD7 CHD9 CHDH CHEK2 CHERP CHGA CHGB CHI3L2 CHIA CHIC1 CHIC2 CHID1 CHIT1 CHKA CHL1
CHLSN CHM CHML CHMP1A CHMP2A CHMP4B CHMP4C CHMP6 CHMP7 CHODL CHORDC1 CHP1 CHP2 CHPF CHPF2 CHRD CHRDL1 CHRDL2 CHRM2 CHRM3 CHRM4 CHRM5 CHRNA1 CHRNA10 CHRNA3
CHRNA4 CHRNA5 CHRNA7 CHRNB1 CHRNB3 CHST10 CHST11 CHST12 CHST2 CHST4 CHST7 CHST8 CHST9 CHSY3 CHTF8 CHTOP CHUK CHURC1-FNTB CIAO1 CIAO2A CIAO2B CIAO3 CIAPIN1 CIART CIB1
CIB3 CIB4 CIBAR1 CIC CIDEB CIDEC CIITA CILK1 CIMAP1A CIMAP1D CIMAP2 CIMAP3 CIMIP2A CIMIP2C CIMIP6 CIP2A CIROZ CIRSR CISD1 CISD2 CISD3 CISH CIT CITED2 CITED4
CIZ1 CKAP2 CKAP2L CKAP4 CKAP5 CKMT1B CKS2 CLASP1 CLASRP CLBA1 CLCA2 CLCC1 CLCF1 CLCN2 CLCN3 CLCN4 CLCN6 CLCN7 CLDN1 CLDN11 CLDN12 CLDN15 CLDN18 CLDN3 CLDN4
CLDN5 CLDN6 CLDN7 CLDN8 CLDN9 CLDND1 CLDND2 CLEC11A CLEC14A CLEC16A CLEC1A CLEC2A CLEC2D CLEC3B CLEC4A CLEC4C CLEC4D CLEC4E CLEC4M CLGN CLHC1 CLIC1 CLIC3 CLIC6 CLINT1
CLIP1 CLIP2 CLIP3 CLK2 CLK3 CLK4 CLMN CLMP CLN3 CLN5 CLN6 CLNK CLNS1A CLOCK CLP1 CLPB CLPP CLPSL2 CLPTM1L CLPX CLRN1 CLRN2 CLRN3 CLSTN1 CLSTN3
CLTA CLTB CLTC CLU CLUL1 CLVS2 CLXN CLYBL CMAS CMC1 CMC2 CMC4 CMKLR2 CMPK1 CMPK2 CMSS1 CMTM1 CMTM2 CMTM4 CMTM6 CMTM8 CMTR1 CMTR2 CMYA5 CNBD1
CNBD2 CNBP CNDP1 CNDP2 CNEP1R1 CNFN CNIH1 CNIH4 CNKSR1 CNKSR2 CNKSR3 CNMD CNN2 CNN3 CNNM1 CNNM3 CNNM4 CNOT1 CNOT10 CNOT12 CNOT3 CNOT4 CNOT8 CNOT9 CNPPD1
CNPY1 CNPY2 CNPY4 CNR1 CNR2 CNRIP1 CNST CNTD1 CNTF CNTLN CNTN1 CNTN2 CNTN4 CNTN5 CNTNAP3 CNTNAP3B CNTNAP4 CNTRL CNTROB COA1 COA3 COA4 COA6 COA7 COASY
COBL COBLL1 COCH COG1 COG3 COG4 COG5 COG6 COG7 COG8 COIL COL10A1 COL11A1 COL12A1 COL13A1 COL14A1 COL15A1 COL16A1 COL17A1 COL18A1 COL19A1 COL1A1 COL1A2 COL20A1 COL21A1
COL22A1 COL23A1 COL25A1 COL28A1 COL4A3 COL5A3 COL6A3 COL8A1 COL9A3 COLEC10 COLEC11 COLGALT2 COMMD1 COMMD10 COMMD2 COMMD3 COMMD5 COMMD8 COMMD9 COMT COMTD1 COPA COPB1 COPB2 COPE
COPG1 COPRS COPS2 COPS3 COPS4 COPS5 COPS6 COPS7A COPS7B COPS9 COPZ1 COPZ2 COQ10B COQ3 COQ4 COQ5 COQ6 COQ7 COQ8A COQ8B COQ9 CORO1A CORO1B CORO1C CORO2A
CORO2B CORO7-PAM16 COX10 COX11 COX15 COX17 COX18 COX4I1 COX5A COX5B COX6A1 COX6A1P2 COX6B1 COX6C COX7B COX7C COX8A CP CPA1 CPA4 CPA5 CPAMD8 CPB2 CPD CPE
CPEB1 CPEB4 CPED1 CPLANE1 CPLANE2 CPLX4 CPN2 CPNE1 CPNE2 CPNE3 CPNE4 CPNE5 CPNE7 CPNE8 CPNE9 CPS1 CPSF2 CPSF3 CPSF4 CPSF4L CPSF6 CPSF7 CPT1A CPT1B CPT2
CPVL CPXCR1 CPXM2 CR1 CRABP1 CRABP2 CRACD CRACDL CRACR2A CRADD CRAMP1 CRAT CRBN CRCP CREB1 CREB3L1 CREB3L2 CREB3L3 CREB3L4 CREBBP CREBL2 CRELD1 CRELD2 CRH CRHBP
CRHR2 CRIP1 CRIP2 CRIP3 CRISP3 CRISPLD1 CRISPLD2 CRK CRKL CRLF1 CRLF3 CRNN CROT CRP CRPPA CRTAC1 CRTAM CRTAP CRTC2 CRTC3 CRX CRY1 CRY2 CRYAB CRYBA2
CRYBB3 CRYBG1 CRYBG2 CRYBG3 CRYGN CRYL1 CRYM CRYZ CRYZL1 CS CSAD CSDC2 CSDE1 CSE1L CSF1R CSF2RA CSF2RB CSF3 CSF3R CSGALNACT2 CSK CSKMT CSMD2 CSMD3 CSNK1A1
CSNK1D CSNK1E CSNK1G1 CSNK1G3 CSNK2A1 CSPG4 CSRNP1 CSRNP2 CSRNP3 CSRP1 CSRP2 CST3 CST9 CSTA CSTB CSTF1 CSTF2 CSTF3 CSTPP1 CT45A1 CT45A2 CT45A5 CT83 CTAGE1 CTAGE4
CTAGE8 CTBP1 CTBP2 CTBS CTC1 CTCF CTDNEP1 CTDP1 CTDSP1 CTDSP2 CTDSPL2 CTF1 CTHRC1 CTIF CTNNA1 CTNNA2 CTNNA3 CTNNB1 CTNNBL1 CTNND1 CTNND2 CTPS1 CTPS2 CTSA CTSB
CTSC CTSD CTSF CTSH CTSS CTSV CTSZ CTTN CTTNBP2 CTTNBP2NL CTU2 CTXN1 CTXN2 CUEDC1 CUL1 CUL2 CUL3 CUL4A CUL4B CUL5 CUL7 CUTC CUX2 CWC22 CWC25
CWC27 CWF19L1 CWH43 CX3CL1 CXADR CXCL11 CXCL12 CXCL14 CXCR1 CXCR5 CXorf38 CXorf58 CXXC1 CXXC5 CYB561 CYB561D1 CYB5B CYB5D1 CYB5R1 CYB5R3 CYB5R4 CYB5R5 CYBC1 CYBRD1 CYC1
CYCS CYFIP2 CYLC1 CYLD CYP1A1 CYP1B1 CYP20A1 CYP24A1 CYP26B1 CYP27A1 CYP2A13 CYP2A7 CYP2C8 CYP2E1 CYP2R1 CYP2U1 CYP2W1 CYP39A1 CYP46A1 CYP4F2 CYP4X1 CYP4Z1 CYP7B1 CYREN CYRIA
CYSLTR1 CYSLTR2 CYSRT1 CYTH1 CYTH3 CYTIP CYYR1 D3DNK7 D6REZ9 DAAM1 DAAM2 DAB1 DAB2 DACH2 DACT1 DACT2 DACT3 DAD1 DAG1 DALRD3 DAND5 DAOA DAP DAP3 DAPK1
DAPK3 DAPL1 DAPP1 DARS1 DARS2 DAW1 DAZAP1 DAZAP2 DAZL DBI DBN1 DBNDD1 DBNL DBR1 DBT DBX1 DBX2 DCAF1 DCAF11 DCAF12 DCAF12L1 DCAF12L2 DCAF13 DCAF4 DCAF4L2
DCAF5 DCAF7 DCAF8 DCAF8L1 DCBLD1 DCC DCDC1 DCDC2 DCDC2B DCDC2C DCHS1 DCHS2 DCK DCLK1 DCLK2 DCLK3 DCLRE1A DCN DCP1B DCP2 DCPH1 DCPS DCST1 DCTD DCTN1
DCTN2 DCTN3 DCTN4 DCTN5 DCTN6 DCUN1D2 DCUN1D3 DCUN1D4 DCUN1D5 DCXR DDA1 DDAH1 DDB1 DDB2 DDC DDHD1 DDHD2 DDI1 DDI2 DDIAS DDIT4 DDIT4L DDO DDOST DDRGK1
DDX1 DDX10 DDX17 DDX18 DDX19A DDX19B DDX20 DDX21 DDX23 DDX24 DDX25 DDX27 DDX39A DDX39B DDX4 DDX41 DDX42 DDX43 DDX46 DDX47 DDX49 DDX5 DDX50 DDX52 DDX53
DDX55 DDX56 DDX59 DDX6 DDX60 DDX60L DEAF1 DECR1 DEDD2 DEF8 DEFA1B DEFA3 DEFB114 DEFB118 DEFB119 DEFB121 DEFB125 DEFB129 DEFB131A DEFB132 DEFB133 DEGS1 DEK DELE1 DEMA1
DENND10 DENND1B DENND1C DENND2A DENND2B DENND2C DENND2D DENND4C DENND5B DENND6B DENR DEPDC1 DEPDC1B DEPDC4 DEPDC7 DEPP1 DEPTOR DERL1 DERL2 DERL3 DESI1 DEUP1 DEXI DFFA DFFB
DGAT2 DGCR6 DGCR6L DGCR8 DGKD DGKH DGLUCY DGUOK DHAS1 DHCR24 DHCR7 DHDDS DHDH DHFR DHFR2 DHH DHODH DHPS DHRS1 DHRS11 DHRS12 DHRS3 DHRS7 DHRS7B DHRS7C
DHRS9 DHTKD1 DHX29 DHX32 DHX34 DHX35 DHX36 DHX37 DHX38 DHX40 DHX57 DHX58 DHX8 DHX9 DIABLO DIAPH1 DIAPH2 DIAPH3 DICER1 DIDO1 DIMT1 DIP2B DIP2C DIP2C-AS1 DIPK1A
DIPK2A DIPK2B DIRAS1 DIRAS2 DIRAS3 DIS3 DIS3L DIS3L2 DISC1 DISP3 DKC1 DKFZP666M039 DKFZP779J2370 DKK1 DKK2 DKK3 DLAT DLD DLEC1 DLG1 DLG2 DLG4 DLGAP1 DLGAP2 DLGAP4
DLK1 DLK2 DLST DLX2 DLX3 DLX4 DLX5 DLX6 DMAC1 DMAC2 DMAC2L DMAP1 DMBX1 DMD DMKN DMP1 DMRT2 DMRTA1 DMRTA2 DMRTB1 DMRTC2 DMTF1 DMTN DMXL1 DMXL2
DNA2 DNAAF1 DNAAF10 DNAAF2 DNAAF6 DNAH1 DNAH10 DNAH14 DNAH17 DNAH3 DNAH6 DNAH7 DNAH8 DNAI1 DNAI2 DNAI3 DNAI4 DNAI7 DNAJA1 DNAJA2 DNAJA3 DNAJA4 DNAJB1 DNAJB11 DNAJB12
DNAJB13 DNAJB14 DNAJB2 DNAJB4 DNAJB5 DNAJB6 DNAJB7 DNAJB8 DNAJB9 DNAJC1 DNAJC10 DNAJC12 DNAJC13 DNAJC14 DNAJC15 DNAJC16 DNAJC17 DNAJC18 DNAJC2 DNAJC21 DNAJC24 DNAJC27 DNAJC28 DNAJC3 DNAJC4
DNAJC5 DNAJC6 DNAJC7 DNAJC8 DNAJC9 DNAL1 DNASE1L2 DNASE1L3 DNASE2 DNM1 DNM1L DNM2 DNMBP DNMT1 DNMT3A DNMT3B DNMT3L DNPEP DNPH1 DNTT DNTTIP1 DNTTIP2 DOCK1 DOCK11 DOCK3
DOCK6 DOCK7 DOCK8 DOCK8-AS1 DOCK9 DOHH DOK1 DOK4 DOK6 DOK7 DOP1A DOP1B DPAGT1 DPCD DPEP2 DPF2 DPH2 DPH3 DPH5 DPH7 DPM1 DPM2 DPM3 DPP10 DPP7
DPP8 DPP9 DPPA2 DPPA3 DPPA4 DPPA5 DPY19L3 DPY19L4 DPY30 DPYSL2 DPYSL4 DQX1 DR1 DRAM1 DRAM2 DRAP1 DRAXIN DRC10 DRC11 DRC2 DRC3 DRC4 DRC5 DRC7 DRC8
DRC9 DRD1 DRG1 DRG2 DRICH1 DSC1 DSC2 DSC3 DSCAML1 DSCC1 DSCR8 DSE DSG1 DSG2 DSG3 DSN1 DSPP DST DSTN DSTYK DTD2 DTHD1 DTL DTNA DTNB
DTNBP1 DTWD1 DTX1 DTX3 DTX3L DTX4 DTYMK DUOXA1 DUOXA2 DUS1L DUS2 DUS3L DUS4L DUSP1 DUSP10 DUSP12 DUSP14 DUSP15 DUSP16 DUSP18 DUSP19 DUSP22 DUSP23 DUSP26 DUSP28
DUSP9 DUT DUXB DVL1 DVL2 DVL3 DYDC1 DYDC2 DYM DYNAP DYNC1H1 DYNC1I1 DYNC1I2 DYNC1LI1 DYNC2H1 DYNC2I1 DYNC2I2 DYNLRB1 DYNLRB2 DYNLT2 DYNLT2B DYNLT3 DYNLT5 DYRK1A DYRK1B
DYRK2 DYRK4 DZANK1 DZIP1 DZIP1L DZIP3 E2F1 E2F2 E7EMW9 E7EN36 E7ENT1 E7EP86 E7EPV4 E9PE83 E9PJI5 EAF2 EAPP EARS2 EBAG9 EBI3 EBNA1BP2 EBPL ECD ECE1 ECE2
ECH1 ECHDC1 ECHDC3 ECHS1 ECI1 ECI2 ECM1 ECM2 ECSIT ECT2L EDA EDA2R EDAR EDARADD EDC3 EDC4 EDEM2 EDEM3 EDF1 EDIL3 EDN1 EDNRA EDNRB EDRF1 EEA1
